Spindle
Homo sapiens, Enrichr library Jensen COMPARTMENTS

Set type: proteins located in a subcellular compartment
Resource: http://compartments.jensenlab.org/

Genes (288):
ACOT13, TOPBP1, NUMA1, NDEL1, TPR, HDAC3, MAP10, PPP2CB, KIFC1, BUB1B, CEP19, CDK1, CDC6, ZNF207, KIF15, WDR62, BIRC6, PRPF19, FMN2, NUP85, CDC25B, CEP44, RAB11A, DLGAP5, TUBGCP5,
SEPTIN7, CTTN, CBX3, KIF22, KLHL42, ARHGEF2, ANXA11, RACGAP1, CBX1, NLRC4, HAUS6, SHCBP1L, VPS4B, PIN4, RMDN2, STX1B, MAP9, KIF2A, MAP7D3, CIAO2B, INCENP, SBDS, KIF20B, CEP170, CEP95,
FRY, KIF23, NCOR1, ABRAXAS2, ARL3, SKA3, MAP1S, SAC3D1, VRK1, MAP4, CEP104, KAT2A, NUSAP1, HEPACAM2, FAM110A, SPECC1L, SEPTIN2, TBL1X, DSN1, SLC25A5, VPS4A, MZT1, MYH10, CLASP1, MAPK1,
EML1, TUBGCP4, CENPV, FBF1, ATM, CEP350, TBCCD1, HAUS5, RANGAP1, SPAG8, MAP2K5, CDC27, CTDP1, MAK, TOPORS, MZT2B, KNTC1, SMC3, BRCC3, JTB, CALM2, CAPG, KLHL21, ATAT1, CHAMP1,
AGBL5, TPX2, PINX1, KIF14, CEP89, AKT1, CYLD, SPICE1, ARL8B, AURKC, RMDN1, TADA3, CDCA8, RMDN3, KIF11, RSPH1, HAUS4, HSPA2, MYH9, MAD2L1BP, TUBGCP6, CCSAP, LATS2, CSPP1, DNAAF1,
PRC1, RB1, MZT2A, KLHL22, MAD2L2, PKD2, NUDCD2, CLTC, TTK, RCC2, FBXO5, NPM1, ANKRD53, RGS14, SPAST, NR3C1, CSNK1D, NEDD9, CEP63, GPSM2, SEPTIN12, APP, UNC119, RIF1, MID1,
LATS1, DYNLT1, CENPE, EVI5, POC1B, PLK1, CEP85, IRAG2, KIF3B, RPS3, PAFAH1B1, TUBB8, EML2, RAB11FIP4, PLEKHG6, ECT2, TTC23L, CDC42, KIF20A, TUBGCP3, KATNB1, HAUS7, WDR73, NSUN2, DIAPH1,
SKA2, MAD2L1, CDC20, GOLGA2, TNKS, MMS19, NEDD1, NIN, TTC28, CUL3, POLB, HAUS1, SPAG5, TUBG1, TUBGCP2, HASPIN, CCNB1, TBL1XR1, MTUS1, EFHC1, RPS6KA2, NUP62, CALM1, HAUS8, CENPF,
CEP128, CLTCL1, PKP4, GEM, NEK6, DCTN1, DCTN3, CTNNB1, ZW10, INVS, MAP7D1, CLASP2, SGO1, ODF2, CKAP5, KBTBD8, YEATS2, BIRC5, PPP2R3C, KIF18A, SNCG, NEIL2, NUBP2, SHCBP1, MAEA,
IKBKG, MAD1L1, HAUS3, HAUS2, PSRC1, ARL2BP, ALMS1, ARL8A, KIF18B, SEPTIN6, PKHD1, MTCL1, UMOD, OR2A4, CKAP2, TERF1, KATNA1, CAPN6, E4F1, CETN1, DYNLL1, CIAO1, CDK5RAP2, SKA1, NDE1,
MAPK14, CDC14A, DYNC1I1, CRMP1, TACC3, CALM3, NEK7, KIF2B, KNSTRN, SACK1D, CKAP2L, ASPM, DYNC1LI1, BIRC7, FAM110C, RASSF1, SPDL1, AUNIP, SIRT2, NEK2, KIF4A, AURKA, AURKB, ERCC2, PPP2CA,
DIDO1, CDC16, ESPL1, CEP162, POC1A, KASH5, CLTA, TUBG2, PARP4, HSPB1, SPIN1, DDX11, PTP4A1
